# Acral lentiginous melanoma

Organism: Homo sapiens
Source: Enrichr library Rare Diseases AutoRIF Gene Lists
Set type: genes associated with a disease
Resource: https://amp.pharm.mssm.edu/geneshot/

Genes (90):
- MYB (MYB proto-oncogene, transcription factor)
- LUM (lumican)
- RAC1 (Rac family small GTPase 1)
- ARMC10 (armadillo repeat containing 10)
- MIB1 (MIB E3 ubiquitin protein ligase 1)
- CTLA4 (cytotoxic T-lymphocyte associated protein 4)
- KY (kyphoscoliosis peptidase)
- EPHA2 (EPH receptor A2)
- RAN (RAN, member RAS oncogene family)
- TYR (tyrosinase)
- FYN (FYN proto-oncogene, Src family tyrosine kinase)
- SF3B1 (splicing factor 3b subunit 1)
- CDKN2A (cyclin dependent kinase inhibitor 2A)
- MAL (mal, T cell differentiation protein (MAL blood group))
- RET (ret proto-oncogene)
- MT3 (metallothionein 3)
- NODAL (nodal growth differentiation factor)
- MITF (melanocyte inducing transcription factor)
- MYC (MYC proto-oncogene, bHLH transcription factor)
- KRAS (KRas proto-oncogene, GTPase)
- PROM1 (prominin 1)
- PML (PML nuclear body scaffold)
- NMS (neuromedin S)
- MAG (myelin associated glycoprotein)
- MSN (moesin)
- HMGA2 (high mobility group AT-hook 2)
- AURKA (aurora kinase A)
- PTGS2 (prostaglandin-endoperoxide synthase 2)
- ICAM1 (intercellular adhesion molecule 1)
- CRH (corticotropin releasing hormone)
- CEACAM5 (CEA cell adhesion molecule 5)
- APC (APC regulator of Wnt signaling pathway)
- CTNNB1 (catenin beta 1)
- CRYBG1 (crystallin beta-gamma domain containing 1)
- MARS1 (methionyl-tRNA synthetase 1)
- CD34 (CD34 molecule)
- MMP16 (matrix metallopeptidase 16)
- SRC (SRC proto-oncogene, non-receptor tyrosine kinase)
- CCND1 (cyclin D1)
- BRAF (B-Raf proto-oncogene, serine/threonine kinase)
- LCK (LCK proto-oncogene, Src family tyrosine kinase)
- HLA-DRB1 (major histocompatibility complex, class II, DR beta 1)
- HLA-DQA1 (major histocompatibility complex, class II, DQ alpha 1)
- STAT3 (signal transducer and activator of transcription 3)
- PRKCA (protein kinase C alpha)
- RREB1 (ras responsive element binding protein 1)
- WHR1 (winged helix repair factor 1)
- HLA-A (major histocompatibility complex, class I, A)
- PTEN (phosphatase and tensin homolog)
- PPP6C (protein phosphatase 6 catalytic subunit)
- POR (cytochrome p450 oxidoreductase)
- PAK1 (p21 (RAC1) activated kinase 1)
- NF1 (neurofibromin 1)
- HLA-B (major histocompatibility complex, class I, B)
- KIDINS220 (kinase D interacting substrate 220)
- MKI67 (marker of proliferation Ki-67)
- MC1R (melanocortin 1 receptor)
- PALM (paralemmin)
- POLE (DNA polymerase epsilon, catalytic subunit)
- ITCH (itchy E3 ubiquitin protein ligase)
- CXCR4 (C-X-C motif chemokine receptor 4)
- FAU (FAU ubiquitin like and ribosomal protein S30 fusion)
- TERT (telomerase reverse transcriptase)
- SLN (sarcolipin)
- POSTN (periostin)
- BAD (BCL2 associated agonist of cell death)
- ERBB2 (erb-b2 receptor tyrosine kinase 2)
- HLA-DQB1 (major histocompatibility complex, class II, DQ beta 1)
- CPM (carboxypeptidase M)
- NGF (nerve growth factor)
- IL10 (interleukin 10)
- GNA11 (G protein subunit alpha 11)
- CD163 (CD163 molecule)
- CCK (cholecystokinin)
- MMP15 (matrix metallopeptidase 15)
- BRCA2 (BRCA2 DNA repair associated)
- PAM (peptidylglycine alpha-amidating monooxygenase)
- KIT (KIT proto-oncogene, receptor tyrosine kinase)
- NRAS (NRAS proto-oncogene, GTPase)
- MOS (MOS proto-oncogene, serine/threonine kinase)
- PDGFRA (platelet derived growth factor receptor alpha)
- ROS1 (ROS proto-oncogene 1, receptor tyrosine kinase)
- GAN (gigaxonin)
- POMC (proopiomelanocortin)
- NQO1 (NAD(P)H quinone dehydrogenase 1)
- IMP3 (IMP U3 small nucleolar ribonucleoprotein 3)
- AFP (alpha fetoprotein)
- MLANA (melan-A)
- GNAQ (G protein subunit alpha q)
- FAS (Fas cell surface death receptor)
